# PMC6987220-41467 2020 14312 MOESM5 ESM.xlsx-P53 Spheres-12 Names TP53

Organism: Homo sapiens
Source: Enrichr library Rummagene transcription factors
Set type: gene sets mined from supplementary tables of open-access papers
Resource: https://rummagene.com/

Genes (332):
AHNAK, PTP4A2, SPOCK1, CD44, LGALS3, H2AJ, RSRC1, BHLHE40, PRSS12, PPDPF, TWIST1, LSR, LAMA4, GTPBP6, MICOS10-NBL1, GRN, HEBP2, KRAS, DYNC1I1, COA3, MRPS16, TBX15, IGFBP4, CYSTM1, TOM1L1,
TMEM256, ISG15, SPHK1, ARPC1A, BST2, SNF8, EIF4A3, DNAJC19, LIPA, RNF145, ACTN1, MAD1L1, DNPH1, NAA38, NCBP2AS2, RBMS1, COPS9, PID1, BTNL9, VMP1, DDAH1, SERPINB6, CTSC, RTL8B, TUSC2,
NFIC, LGALS3BP, FCGRT, MPG, PYHIN1, CMBL, BPTF, CLTB, TOX2, CDH19, PPP1R14C, LYSET, EI24, GSTZ1, SVIL, PEX5L, CTTN, ABHD14B, CMTM6, ERBB3, TPBG, POLE4, ARPC5, CA7, SDHD,
UBA1, H1-10, IDH1, SOX9, MLF1, TMEM123, CDCA7L, GLRX, BBX, AK5, USE1, SPR, MNDA, CHST2, TMUB1, TAF10, HCFC1R1, MRGBP, HIKESHI, BRI3, PGP, CHPT1, COA4, CBR3, PSMB9,
PTPN18, NPSR1, LMAN2, BID, PITPNA, YBX3, SMCO4, HCK, SRA1, FSTL1, PPP1R1A, DHRS4, MRPS33, PDGFRB, RNASEH1, DMAC1, SEPHS2, ANAPC16, KTN1, CALD1, TRAPPC1, VTI1B, VCAN, COPRS, NENF,
FIBP, IFI27, TMEM167A, AP2B1, BLOC1S1, MEOX2, PLP2, VMA21, HMBS, FAM234A, RAB5IF, FAM89B, FAM217B, KGD4, CDKN3, CCDC34, COXFA4L2, CCDC112, DPYSL3, NME3, SERTAD4, BCL7C, ROMO1, ATOX1, MRPL36,
YIF1A, NDUFA2, CHCHD10, HINT2, RRAGD, MAD2L2, MYBL2, PRPSAP1, GSN, POLR2L, CMSS1, TIMM8B, OAZ2, ELP5, CAVIN1, NDUFB2, RNASEH2C, TRPT1, RNF187, UBE2M, GOLGA4, SCGB3A2, UQCC3, NQO1, EGR1,
ARPC1B, NT5C3B, SERPINF1, FZD5, NDUFAF8, AKR7L, CCND1, HRAS, TK1, MKKS, HMGB3, AKR7A2, SH3KBP1, TXNL4A, DGCR6L, CYLD, NUDT1, MRPL41, BRD7, ENTR1, POLD4, TRIP6, PYCARD, CLPTM1L, LGALS12,
TADA3, CYTL1, TSPO, KRT10, PSMB8, IFI27L2, LGALS1, DHRS4L2, CAPN5, TIMM10, CSK, PLLP, TAX1BP1, HPCAL1, CD59, LRRC59, HNRNPUL2, BLVRA, CDKN2A, RNF130, NDUFA12, B2M, RGS13, NSA2, SLC25A39,
MAPKAPK3, NPC2, PRRX2, NHERF2, CARHSP1, PPP1R14B, MEGF10, ENHO, LOX, SNRNP25, NAA11, TMEM14A, UQCC5, ALYREF, DNAJC21, CISD3, RTL8A, MGAT1, PLAGL1, GLRX5, FERMT1, GNB1, SIVA1, TAP1, COL3A1,
TMEM163, NDUFA1, RTL8C, NDUFB1, GNB2, TPD52L1, B3GAT1, SHOX2, PNKD, TSR3, VWC2, NBL1, MIEN1, PTPMT1, GSTK1, CDV3, MRPS25, STUB1, MAP2K2, ASRGL1, OXLD1, FAM177A1, NUDT22, FDX1, CBR1,
CAST, ITGB1BP1, TNFAIP6, AKR7A3, SH3BP5, GNAI2, ESRRA, MRPL11, PRR7, CTDNEP1, RUNX2, MCTS1, DGCR6, STAT3, IFI27L1, MAP3K20, S100A4, CDC25B, COX14, RPP25L, MAZ, GNAO1, EMC9, NDFIP1, MIMS2,
EMD, HSPB1, DDIT4, EGFLAM, TSKU, ZNRD2, MYBPC1, NMB, GANAB, SOCS1, NHERF1, DCXR, RPA3, DRAP1, PDE1A, MCRIP2, PDLIM4, SIAH2, CHST8, ZDHHC24, GCA, DUS1L, DHRS4L1, NUDT8, TP53I13,
RBCK1, TCF7L1, PSME1, SDHAF3, PDZD11, CCM2, NUDCD2

Study: PMC6987220
